Organism: Rattus norvegicus
Source: Gene Ontology annotations
Aspect: molecular function
Evidence codes: IDA direct assay; IEA electronic annotation; ISO sequence orthology; ISS sequence or structural similarity

Genes annotated directly (10):
- Gria1 (glutamate ionotropic receptor AMPA type subunit 1): enables, IDA PMID:11773314; IDA PMID:1709304; IEA
- Gria2 (glutamate ionotropic receptor AMPA type subunit 2): enables, IDA PMID:11773314; IEA
- Gria3 (glutamate ionotropic receptor AMPA type subunit 3): enables, IDA PMID:1709304; IEA
- Grik1 (glutamate ionotropic receptor kainate type subunit 1): enables, IDA PMID:11425885; IDA PMID:12873388
- Grik2 (glutamate ionotropic receptor kainate type subunit 2): enables, IDA PMID:7681676; IEA; ISO
- Grik3 (glutamate ionotropic receptor kainate type subunit 3): enables, ISO
- Grin1 (glutamate ionotropic receptor NMDA type subunit 1): enables, ISS; ISO
- Grin2a (glutamate ionotropic receptor NMDA type subunit 2A): enables, ISS; ISO
- Grin2b (glutamate ionotropic receptor NMDA type subunit 2B): enables, ISS; ISO
- Grin2d (glutamate ionotropic receptor NMDA type subunit 2D): enables, ISS; IEA; ISO

GO term: glutamate-gated calcium ion channel activity
Enables the transmembrane transfer of a calcium ion by a channel that opens when glutamate has been bound by the channel complex or one of its constituent parts.
Identifier: GO:0022849
Parent terms: is a glutamate-gated receptor activity; is a ligand-gated calcium channel activity
